# Left unicoronal synostosis

Organism: Homo sapiens
Source: Human Phenotype Ontology gene annotations

Synostosis affecting only the left coronal suture.

Genes with this phenotype in their diseases (3):
- TCF12 (transcription factor 12): TCF12-related craniosynostosis (OMIM:615314, 5/72)
- PIGO (phosphatidylinositol glycan anchor biosynthesis class O): hyperphosphatasia with impaired intellectual development syndrome 2 (OMIM:614749, 1/3)
- DHRS3 (dehydrogenase/reductase 3): craniosynostosis-scoliosis syndrome (OMIM:621499, 1/1)

Identifier: HP:0011316
Parent terms: is a Unicoronal synostosis
